# PMC7531330-Table 4.xlsx-Up-Unnamed 6

Organism: Homo sapiens
Source: Enrichr library Rummagene signatures
Set type: gene sets mined from supplementary tables of open-access papers
Resource: https://rummagene.com/

Labelled up (62):
- TEN1 (TEN1 subunit of CST complex)
- CTAGE15 (CTAGE family member 15)
- CYB561D1 (cytochrome b561 family member D1)
- SLC45A1 (solute carrier family 45 member 1)
- PALM3 (paralemmin 3)
- CHRFAM7A (CHRNA7 (exons 5-10) and FAM7A (exons A-E) fusion)
- CTAGE6 (CTAGE family member 6)
- ARMC9 (armadillo repeat containing 9)
- HOXA11 (homeobox A11)
- RUMY2 (RUMY family member 2)
- ALKBH6 (alkB homolog 6, nucleotide demethylase)
- IFIH1 (interferon induced with helicase C domain 1)
- SMAD1 (SMAD family member 1)
- GPR137B (G protein-coupled receptor 137B)
- KLHL28 (kelch like family member 28)
- NIPAL2 (NIPA like domain containing 2)
- KLF11 (KLF transcription factor 11)
- SULT1A3 (sulfotransferase family 1A member 3)
- BORCS8-MEF2B (BORCS8-MEF2B readthrough)
- DUOX1 (dual oxidase 1)
- DUSP2 (dual specificity phosphatase 2)
- IRF7 (interferon regulatory factor 7)
- SUSD2 (sushi domain containing 2)
- ANKHD1 (ankyrin repeat and KH domain containing 1)
- CEBPA (CCAAT enhancer binding protein alpha)
- U2AF1 (U2 small nuclear RNA auxiliary factor 1)
- PARP9 (poly(ADP-ribose) polymerase family member 9)
- CTAGE4 (CTAGE family member 4)
- PTRH1 (peptidyl-tRNA hydrolase 1 homolog)
- SULT1A4 (sulfotransferase family 1A member 4)
- VDR (vitamin D receptor)
- MIA2 (MIA SH3 domain ER export factor 2)
- ZNF691 (zinc finger protein 691)
- RUMY3 (RUMY family member 3)
- MEF2B (myocyte enhancer factor 2B)
- RUMY4 (RUMY family member 4)
- CTAGE1 (cutaneous T cell lymphoma-associated antigen 1)
- ZBTB18 (zinc finger and BTB domain containing 18)
- ALS2CL (ALS2 C-terminal like)
- GRIN1 (glutamate ionotropic receptor NMDA type subunit 1)
- BAMBI (BMP and activin membrane bound inhibitor)
- ZNF668 (zinc finger protein 668)
- RAB20 (RAB20, member RAS oncogene family)
- CTAGE9 (CTAGE family member 9)
- RAP1A (RAP1A, member of RAS oncogene family)
- SULT1A2 (sulfotransferase family 1A member 2)
- GDF15 (growth differentiation factor 15)
- MARCKS (myristoylated alanine rich protein kinase C substrate)
- TMEM160 (transmembrane protein 160)
- HES1 (hes family bHLH transcription factor 1)
- RUMY1 (regulator of UNG2 and MKLN1 interacting yippee protein 1)
- PDE3B (phosphodiesterase 3B)
- CHRNA7 (cholinergic receptor nicotinic alpha 7 subunit)
- PHLDB3 (pleckstrin homology like domain family B member 3)
- ANKHD1-EIF4EBP3 (ANKHD1-EIF4EBP3 readthrough)
- MOK (MOK protein kinase)
- SGCB (sarcoglycan beta)
- CTAGE8 (CTAGE family member 8)
- SULT1A1 (sulfotransferase family 1A member 1)
- BIRC3 (baculoviral IAP repeat containing 3)
- ATF3 (activating transcription factor 3)
- SLC44A3 (solute carrier family 44 member 3)

Study: PMC7531330
